negative regulation of epidermal growth factor receptor signaling pathway
Rattus norvegicus, Gene Ontology annotations

Any process that stops, prevents, or reduces the frequency, rate or extent of epidermal growth factor receptor signaling pathway activity.

Identifier: GO:0042059
Synonyms: down regulation of epidermal growth factor receptor signaling pathway; down-regulation of epidermal growth factor receptor signaling pathway; downregulation of epidermal growth factor receptor signaling pathway; negative regulation of EGF receptor signaling pathway; negative regulation of EGF receptor signalling pathway; negative regulation of EGFR signaling pathway
Parent terms: is a regulation of epidermal growth factor receptor signaling pathway; is a negative regulation of ERBB signaling pathway
Regulates: negatively regulates epidermal growth factor receptor signaling pathway
Child terms with annotated genes: epidermal growth factor catabolic process (2); negative regulation of epidermal growth factor-activated receptor activity (2)
Aspect: biological process
Evidence codes: IBA biological aspect of ancestor; IDA direct assay; IEA electronic annotation; IMP mutant phenotype; ISO sequence orthology; ISS sequence or structural similarity

Genes annotated directly (10):
- Dab2ip (DAB2 interacting protein): involved in, IDA PMID:11812785
- Egfr (epidermal growth factor receptor): involved in, IEA; ISO
- Errfi1 (ERBB receptor feedback inhibitor 1): involved in, IMP PMID:19204184; IEA; ISO
- Itga1 (integrin subunit alpha 1): involved in, ISS; IEA; ISO
- Psen1 (presenilin 1): acts upstream of, ISO
- Psen2 (presenilin 2): acts upstream of, ISO
- Ptpn2 (protein tyrosine phosphatase, non-receptor type 2): involved in, ISS; ISO
- Ptprf (protein tyrosine phosphatase, receptor type, F): involved in, IMP PMID:8557682
- Ptprj (protein tyrosine phosphatase, receptor type, J): involved in, IEA; ISO
- Tfap2a (transcription factor AP-2 alpha): acts upstream of or within, ISO

Genes annotated directly: involved in, IBA; IEA; ISO (4):
- Cbl (Cbl proto-oncogene)
- Rnf115 (ring finger protein 115)
- Zfyve28 (zinc finger FYVE-type containing 28)
- Cblc (Cbl proto-oncogene C)

Genes annotated directly: involved in, IBA (4):
Spry1, Cblb, Spry3, Spry4

Genes annotated directly: involved in, ISO (9):
Mir133a1, Nup62, Rnf126, Dusp3, Nppa, Mir3582, Sh3gl2, Tsg101, Mvp

Further genes annotated to more specific terms (3):
Rab7a, Snx5, Zgpat
